# RMGR

Organism: Caenorhabditis elegans
Source: Alliance of Genome Resources curated wild-type expression

Ring interneuron

Genes expressed here (40):
- srab-12 (Serpentine Receptor, class AB (class A-like)): (Nematoda Life Stage, in situ reporter) PMID:15618405
- ceh-38 (Homeobox protein ceh-38;One cut domain family member): (L4 larva Ce, in situ reporter) PMID:32814896
- sax-3 (Protein sax-3): (Nematoda Life Stage, in situ reporter) PMID:33378642; (Nematoda Life Stage, in situ reporter) PMID:9458046
- ceh-39 (Homeobox protein ceh-39): (L4 larva Ce, in situ reporter) PMID:32814896
- glr-5 (GLutamate Receptor family (AMPA)): (Nematoda Life Stage, in situ reporter) PMID:11222641
- ceh-89 (Homeodomain-only protein): (L4 larva Ce, expression assay) PMID:32814896
- ilcr-1 (Interleukin cytokine receptor-related protein 1): (Nematoda Life Stage, in situ reporter) PMID:28099418
- unc-86 (Transcription factor unc-86): (L4 larva Ce, expression assay) PMID:32814896; (Nematoda Life Stage, immunohistochemistry) PMID:2257628; 1 more
- flp-21 (GLGPRPLRF-amide): (Nematoda Life Stage, in situ reporter) PMID:28143932; (Nematoda Life Stage, in situ reporter) PMID:19349961
- nfki-1 (ANK repeat-containing protein nipk-1): (Nematoda Life Stage, in situ reporter) PMID:28099418
- zag-1 (Zinc finger E-box-binding homeobox protein zag-1): (L4 larva Ce, in situ reporter) PMID:32814896
- dop-5 (G-protein coupled receptors family 1 profile domain-containing protein): (Nematoda Life Stage, in situ reporter) PMID:27984591
- ncs-1 (Neuronal calcium sensor 1): (Nematoda Life Stage, in situ reporter) PMID:28143932; (Nematoda Life Stage, in situ reporter) PMID:11343658
- ceh-20 (Homeobox protein ceh-20): (L4 larva Ce, expression assay) PMID:32814896
- ceh-48 (One cut domain family member): (L4 larva Ce, in situ reporter) PMID:32814896
- ceh-82 (Homeobox domain-containing protein): (L4 larva Ce, in situ reporter) PMID:32814896
- glr-4 (GLutamate Receptor family (AMPA)): (Nematoda Life Stage, in situ reporter) PMID:11222641; (Nematoda Life Stage, in situ reporter) PMID:33378642
- flp-5 (GAKFIRF-amide): (Nematoda Life Stage, in situ reporter) PMID:28143932; (Nematoda Life Stage, in situ reporter) PMID:15236235; 1 more
- malt-1 (Mucosa-associated lymphoid tissue lymphoma translocation protein 1): (Nematoda Life Stage, in situ reporter) PMID:32350248
- flp-1 (SQPNFLRF-amide): (Nematoda Life Stage, in situ reporter) PMID:15236235
- ceh-44 (Homeobox protein cut-like ceh-44): (L4 larva Ce, expression assay) PMID:32814896
- goa-1 (Guanine nucleotide-binding protein G(o) subunit alpha): (Nematoda Life Stage, in situ reporter) PMID:7886454
- ceh-21 (Homeobox protein ceh-21): (L4 larva Ce, in situ reporter) PMID:32814896
- avr-15 (Ig-like domain-containing protein;Neurotransmitter-gated ion-channel transmembrane domain-containing protein): (Nematoda Life Stage, in situ reporter) PMID:9312045
- ceh-74 (Homeobox domain-containing protein): (L4 larva Ce, in situ reporter) PMID:32814896
- unc-62 (Homeobox protein unc-62): (L4 larva Ce, in situ reporter) PMID:32814896
- pdf-1 (Pigment dispersing factor homolog pdf-1): (Nematoda Life Stage, in situ reporter) PMID:33378642; (Nematoda Life Stage, in situ reporter) PMID:23143519
- unc-7 (Innexin;Innexin unc-7): (Nematoda Life Stage, in situ reporter) PMID:19621339
- lin-41 (Protein lin-41): (Nematoda Life Stage, expression assay) PMID:35622497
- ceh-30 (Homeobox protein ceh-30): (L4 larva Ce, in situ reporter) PMID:32814896
- dkf-2 (Serine/threonine-protein kinase dkf-2): (Nematoda Life Stage, in situ reporter) PMID:19671928
- pik-1 (Pelle-like serine/threonine-protein kinase pik-1): (Nematoda Life Stage, in situ reporter) PMID:28099418
- ilcr-2 (Interleukin cytokine receptor-related protein 2): (Nematoda Life Stage, in situ reporter) PMID:28099418
- ceh-88 (Homeobox domain-containing protein): (L4 larva Ce, in situ reporter) PMID:32814896
- cam-1 (Tyrosine-protein kinase receptor cam-1): (Nematoda Life Stage, in situ reporter) PMID:10556063
- ceh-100 (Homeobox domain-containing protein): (L4 larva Ce, expression assay) PMID:32814896
- ceh-58 (Homeobox domain-containing protein): (L4 larva Ce, expression assay) PMID:32814896
- ceh-41 (Homeobox domain-containing protein): (L4 larva Ce, in situ reporter) PMID:32814896
- npr-1 (Neuropeptide receptor npr-1): (Nematoda Life Stage, in situ reporter) PMID:28143932; (Nematoda Life Stage, in situ reporter) PMID:19349961; 1 more
- ceh-13 (Homeobox protein ceh-13): (L4 larva Ce, in situ reporter) PMID:32814896

Identifier: WBbt:0005013
Parent terms: is a head neuron; is a RMG
